Set: SNU-1077
Species: Homo sapiens
Database: Enrichr library DepMap CRISPR GeneDependency CellLines 2023
Set type: genes whose CRISPR knockout reduces the fitness of a cancer cell line
Resource: https://depmap.org/

Genes (381):
ACAD9, ACTR5, AHCYL1, AMY2A, AP3B1, APC, AQP7, ARF1, ARHGAP27, ARHGAP29, ARHGEF7, ARID2, ARPC2, ASPM, ATP5ME, ATP5PF, ATP5PO, ATXN10, AURKAIP1, BAP1, BARD1, BCL9, BECN1, BET1, BLTP2,
BRAT1, BRCA1, BRD2, BRMS1, C19orf25, C1D, C9orf78, CACNB3, CAND1, CARS2, CASC3, CBX1, CCNE1, CDH2, CELF1, CEP85, CFDP1, CHTF18, CHTF8, CIMAP3, CIRSR, CITED4, CKS2, CLK2, CLPP,
CLUH, CNIH4, CNOT9, COA5, COG4, COG7, COQ2, COX10, COX5B, COXFA4, CSK, CSTF2, CTNNA1, CWC25, CXXC1, CYB5R4, CYC1, DDA1, DDX28, DEFB129, DHX30, DHX35, DIDO1, DNAJB6, DNAJC30,
DNLZ, DPY30, DROSHA, DSCC1, DUXA, E2F3, ECSIT, EDC4, EEFSEC, EFR3A, EGFR, EIF5AL1, EIF5B, ELF2, ELMO2, EMC1, EMC4, ENO1, EPOP, EXOC8, FAM229A, FERMT2, FIS1, FOSL1, FOXO3,
FRS2, FUBP1, GNB1, GOLGA6L6, GOLGA8N, GOLGA8R, GPI, GSTT2B, H1-2, H2AC25, H3C11, H3C4, HAP1, HAPSTR1, HECTD1, HIKESHI, HK2, HNF1B, HNRNPA1, HNRNPA2B1, HNRNPD, HOXC13, HSD3B1, HSF1, HUS1,
ICE2, IDH3A, IGF1R, IGLON5, INTS10, INTS13, INTS15, IPPK, IRS2, IST1, ITGAV, ITGB3, ITPK1, KATNB1, KCNJ9, KCTD10, KIF18B, KIF2C, KLF16, KLHL11, KMT2B, KMT2D, KPNA2, KRTAP4-9, KRTAP9-6,
LAMTOR1, LAMTOR4, LEMD2, LENG1, LENG8, LGALS9, LLPH, LRRC37A2, LSM12, LST1, MAEA, MALL, MAP2K7, MAP3K11, MBTD1, MED7, METTL1, METTL17, MIOS, MLX, MON2, MRPL1, MRPL17, MRPL24, MRPL3,
MRPL40, MRPL47, MRPL50, MRPL51, MRPL54, MRPL58, MRPL9, MRPS15, MRPS18B, MRPS25, MRPS27, MRPS28, MRPS30, MRPS31, MRPS35, MRPS6, MRPS7, MTFMT, MTIF2, MTRF1L, MYBL2, MYRF, MZT2A, NAA30, NACA2,
NAF1, NCKAP1, NCOA6, NDE1, NDUFA1, NDUFA10, NDUFA13, NDUFA2, NDUFA5, NDUFA6, NDUFA8, NDUFA9, NDUFAF2, NDUFAF4, NDUFB11, NDUFB2, NDUFB4, NDUFB6, NDUFB8, NDUFC1, NDUFS1, NDUFS2, NFATC2IP, NFE2L3, NFRKB,
NIPA2, NSRP1, NUP188, NUP35, NUP58, NXT1, OR4K1, OR4N2, PAK2, PARD3, PARD6B, PAX8, PCNX3, PDCL, PDS5A, PDSS1, PHF23, PHIP, PIK3CA, PIK3R4, PITX2, PKN2, PNKP, POGZ, POLE3,
POLE4, POLQ, POLR3D, POU2F1, PPP6C, PPP6R3, PRDM10, PRDX2, PRKCI, PRRC2A, PSME3, PSMF1, PSTK, PTBP1, PTK2, PTP4A2, RAB1A, RAB7A, RARS2, RBM10, RBM33, RELA, REXO2, RICTOR, RMND1,
RMND5A, RNF123, RNF168, RPP25L, RPUSD4, RRAGA, RUNX2, SCNM1, SEPHS2, SEPSECS, SETD5, SHC1, SIGLEC11, SINHCAF, SLC25A33, SLC25A5, SLC2A1, SLC39A10, SLC39A9, SLC44A3, SLMAP, SMARCA4, SMIM3, SNRNP48, SOCS3,
SOS1, SOWAHC, SPAG5, SPMAP1, SREK1IP1, SRRM2, SSBP3, STAG2, STAT5A, STRIP1, SUCLG1, SURF4, SUZ12, SVBP, TACC3, TADA2A, TAF3, TAFAZZIN, TCERG1, TEAD3, TEKT2, TENT4B, TGIF1, THRAP3, TIMMDC1,
TLN1, TM2D2, TMCO6, TMEM165, TMEM167A, TMEM238, TMEM41B, TMEM50B, TMEM70, TNPO1, TNS3, TOR2A, TPRKB, TRIM43, TRIM71, TRIP13, TSEN34, TSPYL5, TUFM, TXNRD1, UBA5, UBE2H, UBE2S, UBE2V1, UBE3D,
UFC1, UNC50, UQCRQ, USE1, UTP14A, VCL, VPS52, WAC, WAPL, WARS2, WDR26, WDR44, WDR73, WWTR1, YAP1, YME1L1, YPEL1, ZC3H13, ZEB2, ZFAND5, ZFC3H1, ZFX, ZNF468, ZNF506, ZNF511,
ZNF593, ZNF638, ZNF658, ZNF91, ZNHIT1, ZZZ3
